Edg-2 lysophosphatidic acid receptor binding (GO:0031755)
Homo sapiens, miEAA, GO Annotations indirect mature

microRNAs (81):
- hsa-miR-1233-5p
- hsa-miR-127-3p
- hsa-miR-1297
- hsa-miR-130a-5p
- hsa-miR-140-5p
- hsa-miR-153-5p
- hsa-miR-181a-5p
- hsa-miR-181b-5p
- hsa-miR-181c-5p
- hsa-miR-181d-5p
- hsa-miR-1827
- hsa-miR-186-5p
- hsa-miR-194-3p
- hsa-miR-211-3p
- hsa-miR-23a-3p
- hsa-miR-23b-3p
- hsa-miR-23c
- hsa-miR-24-3p
- hsa-miR-26a-5p
- hsa-miR-26b-5p
- hsa-miR-302b-5p
- hsa-miR-302d-5p
- hsa-miR-3153
- hsa-miR-3163
- hsa-miR-335-3p
- hsa-miR-338-3p
- hsa-miR-340-5p
- hsa-miR-3612
- hsa-miR-3613-3p
- hsa-miR-3912-3p
- hsa-miR-4262
- hsa-miR-4269
- hsa-miR-4270
- hsa-miR-4441
- hsa-miR-4443
- hsa-miR-4465
- hsa-miR-4514
- hsa-miR-4639-3p
- hsa-miR-4668-3p
- hsa-miR-4668-5p
- hsa-miR-4676-5p
- hsa-miR-4690-3p
- hsa-miR-4692
- hsa-miR-4711-5p
- hsa-miR-4742-5p
- hsa-miR-4795-5p
- hsa-miR-500b-3p
- hsa-miR-5190
- hsa-miR-548ac
- hsa-miR-548ae-3p
- hsa-miR-548ah-3p
- hsa-miR-548aj-3p
- hsa-miR-548am-3p
- hsa-miR-548aq-3p
- hsa-miR-548bb-3p
- hsa-miR-548c-3p
- hsa-miR-548d-3p
- hsa-miR-548h-3p
- hsa-miR-548j-3p
- hsa-miR-548x-3p
- hsa-miR-548z
- hsa-miR-5685
- hsa-miR-575
- hsa-miR-593-5p
- hsa-miR-642a-3p
- hsa-miR-642b-3p
- hsa-miR-6499-3p
- hsa-miR-650
- hsa-miR-6715b-5p
- hsa-miR-6733-3p
- hsa-miR-6733-5p
- hsa-miR-6739-5p
- hsa-miR-6754-5p
- hsa-miR-6776-5p
- hsa-miR-6778-5p
- hsa-miR-6794-3p
- hsa-miR-7-5p
- hsa-miR-767-5p
- hsa-miR-769-5p
- hsa-miR-7847-3p
- hsa-miR-9500
